GO term: GTPase binding
Species: Danio rerio
Database: Gene Ontology annotations
Description: Binding to a GTPase, any enzyme that catalyzes the hydrolysis of GTP.
Identifier: GO:0051020
Parent terms: is a enzyme binding
Child terms with annotated genes: small GTPase binding (114)
Aspect: molecular function
Evidence codes: IBA biological aspect of ancestor; IEA electronic annotation; IPI physical interaction

Genes annotated directly (6):
- rragcb (Ras-related GTP binding Cb): enables, IEA
- radil (Ras association and DIL domains): enables, IBA
- plcd4a (phospholipase C, delta 4a): enables, IPI with sec14l8 (has input sec14l8) PMID:28463110
- rragd (ras-related GTP binding D): enables, IEA
- radil2b (Ras association and DIL domains 2b): enables, IBA
- radil2a (Ras association and DIL domains 2a): enables, IBA

Further genes annotated to more specific terms (114):
sytl3, fmnl1b, hace1, tbc1d12a, ipo8, cdc42ep4b, xpot, wasa, sytl1, tnpo1, mycbp2, golga4, mlphb, sytl2b, daam1b, xpo7, xpo1b, rims2a, dock4b, rab11fip2, rab11fip3, myripb, fam49al, cdc42se2, rims3,
rph3aa, dennd5b, vps51, ankfy1, tbc1d10aa, rab11fip4a, tnpo2b, cyfip1, rilp, rph3ab, vps39, micall2b, cdc42se1, ipo13a, cdc42ep5, xpo5, ehbp1, gga1, gapvd1, daam1a, pkn2a, fmnl1a, rims2b, rab11fip1a, fmnl3,
rab11fip5b, rilpl2, gga3b, ipo4, si:ch73-212j7.3, rock2a, xpo6, rims1b, dennd5a, dock3, drc4, pkn3, rims1a, rab11fip5a, ipo11, rangrf, rin3, rock2b, inf2, rin2b, fmnl2b, rock1, kpnb1, rin2a, rims4,
cfap45, bicdl1, als2a, pkn2b, kntc1, myripa, rin1a, si:ch211-266g18.6, mlpha, cse1l, git1, srgap2, rab11fip4b, cdc42ep1b, gga3a, pkn1b, rab11fip1b, sytl5, fmnl2a, rabgap1l, pkn1a, rab3gap2, evi5b, diaph2, sytl2a,
rcc2, vps9d1, rilpl1, dennd10, cyria, xpo1a, als2b, rabgef1, ipo13b, yipf1, evi5l, daam2, trip11, rabgap1
